# Sodium/Proton exchangers

Organism: Homo sapiens
Source: Harmonizome dataset Reactome Pathways 2014
Set type: pathway

Genes (9):
SLC9A9, SLC9A1, SLC9A7, SLC9A6, SLC9A2, SLC9A5, SLC9A8, SLC9A4, SLC9A3

Link: http://www.reactome.org/PathwayBrowser/#/R-HSA-425986
